# increased cell population growth on glutamate nitrogen source

Organism: Schizosaccharomyces pombe
Source: PomBase single-locus phenotype annotations

A vegetative cell population phenotype in which cell growth is increased relative to normal in a medium containing glutamate as the nitrogen source.

Genes whose perturbation gives this phenotype (249):
- abc2: abc2delta (deletion, cell growth assay) PMID:37787768
- acb1: acb1delta (deletion, cell growth assay) PMID:37787768
- acl4: acl4delta (deletion, cell growth assay) PMID:37787768
- ada1: ada1delta (deletion, cell growth assay) PMID:37787768
- agl1 (maltose alpha-glucosidase Agl1): agl1delta (deletion, cell growth assay) PMID:37787768
- apm3: apm3delta (deletion, cell growth assay) PMID:37787768
- apn2: apn2delta (deletion, cell growth assay) PMID:37787768
- aps1: aps1delta (deletion, cell growth assay) PMID:37787768
- arf6: arf6delta (deletion, cell growth assay) PMID:37787768
- arg4: arg4delta (deletion, cell growth assay) PMID:37787768
- arg41: arg41delta (deletion, cell growth assay) PMID:37787768
- art1: art1delta (deletion, cell growth assay) PMID:37787768
- atg43: atg43delta (deletion, cell growth assay) PMID:37787768
- atp15: atp15delta (deletion, cell growth assay) PMID:37787768
- atp2: atp2delta (deletion, cell growth assay) PMID:37787768
- atp4: atp4delta (deletion, cell growth assay) PMID:37787768
- atp7: atp7delta (deletion, cell growth assay) PMID:37787768
- aut12: mon1delta (deletion, cell growth assay) PMID:37787768
- brl2: brl2delta (deletion, cell growth assay) PMID:37787768
- caf1 (CCR4-NOT core DEDD family RNase subunit Caf1): caf1delta (deletion, cell growth assay) PMID:37787768
- cat1: cat1delta (deletion, cell growth assay) PMID:37787768
- cbp1: cbp1delta (deletion, cell growth assay) PMID:37787768
- cbp3: cbp3delta (deletion, cell growth assay) PMID:37787768
- cbs2: cbs2delta (deletion, cell growth assay) PMID:37787768
- ccs1: ccs1delta (deletion, cell growth assay) PMID:37787768
- ckb2: ckb2delta (deletion, cell growth assay) PMID:37787768
- cnp3: cnp3delta (deletion, cell growth assay) PMID:37787768
- cox19: cox19delta (deletion, cell growth assay) PMID:37787768
- cps3: cps3delta (deletion, cell growth assay) PMID:37787768
- ctf8: ctf8delta (deletion, cell growth assay) PMID:37787768
- cti1: cti1delta (deletion, cell growth assay) PMID:37787768
- ctu1: ctu1delta (deletion, cell growth assay) PMID:37787768
- ctu2 (cytosolic thiouridylase subunit Ctu2): ctu2delta (deletion, cell growth assay) PMID:37787768
- cwf19: cwf19delta (deletion, cell growth assay) PMID:37787768
- cwf21: cwf21delta (deletion, cell growth assay) PMID:37787768
- cyc3: cyc3delta (deletion, cell growth assay) PMID:37787768
- dad2 (DASH complex subunit Dad2): dad2delta (deletion, cell growth assay) PMID:37787768
- dbp3: dbp3delta (deletion, cell growth assay) PMID:37787768
- dom34: dom34delta (deletion, cell growth assay) PMID:37787768
- dre4: dre4delta (deletion, cell growth assay) PMID:37787768
- dsc2: dsc2delta (deletion, cell growth assay) PMID:37787768
- dsc3: dsc3delta (deletion, cell growth assay) PMID:37787768
- eif21 (translation initiation factor eIF2A): eif21delta (deletion, cell growth assay) PMID:37787768
- elg1: elg1delta (deletion, cell growth assay) PMID:37787768
- eng1: eng1delta (deletion, cell growth assay) PMID:37787768
- est1: est1delta (deletion, cell growth assay) PMID:37787768
- etf2: etf2delta (deletion, cell growth assay) PMID:37787768
- fab1: fab1delta (deletion, cell growth assay) PMID:37787768
- fap2: fap2delta (deletion, cell growth assay) PMID:37787768
- fhl1: fhl1delta (deletion, cell growth assay) PMID:37787768
- fil1: fil1delta (deletion, cell growth assay) PMID:37787768
- gap1: gap1delta (deletion, cell growth assay) PMID:37787768
- gas5: gas5delta (deletion, cell growth assay) PMID:37787768
- gcs2: gcs2delta (deletion, cell growth assay) PMID:37787768
- gef3: gef3delta (deletion, cell growth assay) PMID:37787768
- ght5: ght5delta (deletion, cell growth assay) PMID:37787768
- gih35: gih35delta (deletion, cell growth assay) PMID:37787768
- gor1: gor1delta (deletion, cell growth assay) PMID:37787768
- grx5: grx5delta (deletion, cell growth assay) PMID:37787768
- gsk31: gsk31delta (deletion, cell growth assay) PMID:37787768
- hal4: hal4delta (deletion, cell growth assay) PMID:37787768
- ham1: ham1delta (deletion, cell growth assay) PMID:37787768
- hip4: hip4delta (deletion, cell growth assay) PMID:37787768
- hrp1: hrp1delta (deletion, cell growth assay) PMID:37787768
- hrr1: hrr1delta (deletion, cell growth assay) PMID:37787768
- hse1: hse1delta (deletion, cell growth assay) PMID:37787768
- hsp3104: hsp3104delta (deletion, cell growth assay) PMID:37787768
- hta1: hta1delta (deletion, cell growth assay) PMID:37787768
- hus1: hus1delta (deletion, cell growth assay) PMID:37787768
- ilv6: ilv6delta (deletion, cell growth assay) PMID:37787768
- ime4: ime4delta (deletion, cell growth assay) PMID:37787768
- iss10: iss10delta (deletion, cell growth assay) PMID:37787768
- itt1: itt1delta (deletion, cell growth assay) PMID:37787768
- laf1: laf1delta (deletion, cell growth assay) PMID:37787768
- lat1: lat1delta (deletion, cell growth assay) PMID:37787768
- leu1: leu1delta (deletion, cell growth assay) PMID:37787768
- los1 (karyopherin exportin-T Los1): los1delta (deletion, cell growth assay) PMID:37787768
- ltc1: ltc1delta (deletion, cell growth assay) PMID:37787768
- ltv1: ltv1delta (deletion, cell growth assay) PMID:37787768
- mal3: mal3delta (deletion, cell growth assay) PMID:37787768
- mas5 (DNAJ domain-containing protein Mas5): mas5delta (deletion, cell growth assay) PMID:37787768
- mcp4: mcp4delta (deletion, cell growth assay) PMID:37787768
- mdm31: mdm31delta (deletion, cell growth assay) PMID:37787768
- med1: med1delta (deletion, cell growth assay) PMID:37787768
- med13: med13delta (deletion, cell growth assay) PMID:37787768
- meu10: meu10delta (deletion, cell growth assay) PMID:37787768
- mfc1: mfc1delta (deletion, cell growth assay) PMID:37787768
- mis20: mis20delta (deletion, cell growth assay) PMID:37787768
- mpr1: mpr1delta (deletion, cell growth assay) PMID:37787768
- mrh5: mrh5delta (deletion, cell growth assay) PMID:37787768
- mub1: mub1delta (deletion, cell growth assay) PMID:37787768
- mug33: mug33delta (deletion, cell growth assay) PMID:37787768
- mug8: mug8delta (deletion, cell growth assay) PMID:37787768
- myo52: myo52delta (deletion, cell growth assay) PMID:37787768
- ndk1: ndk1delta (deletion, cell growth assay) PMID:37787768
- new14: new14delta (deletion, cell growth assay) PMID:37787768
- nfs1: nfs1delta (deletion, cell growth assay) PMID:37787768
- nhm1: nhm1delta (deletion, cell growth assay) PMID:37787768
- nmd5: nmd5delta (deletion, cell growth assay) PMID:37787768
- nmt1: nmt1delta (deletion, cell growth assay) PMID:37787768
- nop52: nop52delta (deletion, cell growth assay) PMID:37787768
- nro1: nro1delta (deletion, cell growth assay) PMID:37787768
- nse5: nse5delta (deletion, cell growth assay) PMID:37787768
- nup37: nup37delta (deletion, cell growth assay) PMID:37787768
- nup60: nup60delta (deletion, cell growth assay) PMID:37787768
- oga1: oga1delta (deletion, cell growth assay) PMID:37787768
- otu2: otu2delta (deletion, cell growth assay) PMID:37787768
- pab2: pab2delta (deletion, cell growth assay) PMID:37787768
- pas4: pas4delta (deletion, cell growth assay) PMID:37787768
- pex14: pex14delta (deletion, cell growth assay) PMID:37787768
- pex6: pex6delta (deletion, cell growth assay) PMID:37787768
- pfa3: pfa3delta (deletion, cell growth assay) PMID:37787768
- pho2: pho2delta (deletion, cell growth assay) PMID:37787768
- pho84: pho84delta (deletion, cell growth assay) PMID:37787768
- pit1: pit1delta (deletion, cell growth assay) PMID:37787768
- pku80 (Ku domain protein Pku80): pku80delta (deletion, cell growth assay) PMID:37787768
- plp1: plp1delta (deletion, cell growth assay) PMID:37787768
- pls1: pls1delta (deletion, cell growth assay) PMID:37787768
- plt1: plt1delta (deletion, cell growth assay) PMID:37787768
- pmk1: pmk1delta (deletion, cell growth assay) PMID:37787768
- pnc1: pnc1delta (deletion, cell growth assay) PMID:37787768
- pof15: pof15delta (deletion, cell growth assay) PMID:37787768
- pom34: pom34delta (deletion, cell growth assay) PMID:37787768
- prp17 (Prp19 complex WD repeat protein Prp17): prp17delta (deletion, cell growth assay) PMID:37787768
- ptc2: ptc2delta (deletion, cell growth assay) PMID:37787768
- puf4: puf4delta (deletion, cell growth assay) PMID:37787768
- puf6: puf6delta (deletion, cell growth assay) PMID:37787768
- pus3: pus3delta (deletion, cell growth assay) PMID:37787768
- pxr1: pxr1delta (deletion, cell growth assay) PMID:37787768
- pzh1 (serine/threonine protein phosphatase Pzh1): pzh1delta (deletion, cell growth assay) PMID:37787768
- rad2: rad2delta (deletion, cell growth assay) PMID:37787768
- rad50: rad50delta (deletion, cell growth assay) PMID:37787768
- rad8: rad8delta (deletion, cell growth assay) PMID:37787768
- rax2: rax2delta (deletion, cell growth assay) PMID:37787768
- rbd2: rbd2delta (deletion, cell growth assay) PMID:37787768
- rdi1: rdi1delta (deletion, cell growth assay) PMID:37787768
- red1: red1delta (deletion, cell growth assay) PMID:37787768
- rei1: rei1delta (deletion, cell growth assay) PMID:37787768
- rex4: rex4delta (deletion, cell growth assay) PMID:37787768
- rga4: rga4delta (deletion, cell growth assay) PMID:37787768
- rnh202: rnh202delta (deletion, cell growth assay) PMID:37787768
- rox3: rox3delta (deletion, cell growth assay) PMID:37787768
- rpa12: rpa12delta (deletion, cell growth assay) PMID:37787768
- rpl1002: rpl1002delta (deletion, cell growth assay) PMID:37787768
- rpl1201: rpl1201delta (deletion, cell growth assay) PMID:37787768
- rpl1702: rpl1702delta (deletion, cell growth assay) PMID:37787768
- rpl1902: rpl1902delta (deletion, cell growth assay) PMID:37787768
- rpl2301: rpl2301delta (deletion, cell growth assay) PMID:37787768
- rpl2702: rpl2702delta (deletion, cell growth assay) PMID:37787768
- rpl2801: rpl2801delta (deletion, cell growth assay) PMID:37787768
- rpl2802: rpl2802delta (deletion, cell growth assay) PMID:37787768
- rpl302: rpl302delta (deletion, cell growth assay) PMID:37787768
- rpl35A02: rpl35A02delta (deletion, cell growth assay) PMID:37787768
- rpl3601: rpl3601delta (deletion, cell growth assay) PMID:37787768
- rpl3602: rpl3602delta (deletion, cell growth assay) PMID:37787768
- rpl3702: rpl3702delta (deletion, cell growth assay) PMID:37787768
- rpl3703: rpl3703delta (deletion, cell growth assay) PMID:37787768
- rpl3801: rpl3801delta (deletion, cell growth assay) PMID:37787768
- rpl4302: rpl4302delta (deletion, cell growth assay) PMID:37787768
- rpl702: rpl702delta (deletion, cell growth assay) PMID:37787768
- rpp203: rpp203delta (deletion, cell growth assay) PMID:37787768
- rps001: rps001delta (deletion, cell growth assay) PMID:37787768
- rps002 (40S ribosomal protein S0B): rps002delta (deletion, cell growth assay) PMID:37787768
- rps1002: rps1002delta (deletion, cell growth assay) PMID:37787768
- rps101: rps101delta (deletion, cell growth assay) PMID:37787768
- rps1101: rps1101delta (deletion, cell growth assay) PMID:37787768
- rps1102: rps1102delta (deletion, cell growth assay) PMID:37787768
- rps1201: rps1201delta (deletion, cell growth assay) PMID:37787768
- rps1401: rps1401delta (deletion, cell growth assay) PMID:37787768
- rps1502: rps1502delta (deletion, cell growth assay) PMID:37787768
- rps1701 (40S ribosomal protein eS17): rps1701delta (deletion, cell growth assay) PMID:37787768
- rps1702 (40S ribosomal protein eS17): rps1702delta (deletion, cell growth assay) PMID:37787768
- rps23: rps23delta (deletion, cell growth assay) PMID:37787768
- rps2401: rps2401delta (deletion, cell growth assay) PMID:37787768
- rps2601: rps2601delta (deletion, cell growth assay) PMID:37787768
- rps2801: rps2801delta (deletion, cell growth assay) PMID:37787768
- rps2802: rps2802delta (deletion, cell growth assay) PMID:37787768
- rps402: rps402delta (deletion, cell growth assay) PMID:37787768
- rps403: rps403delta (deletion, cell growth assay) PMID:37787768
- rps502: rps502delta (deletion, cell growth assay) PMID:37787768
- rps602: rps602delta (deletion, cell growth assay) PMID:37787768
- rqt2: rqt2delta (deletion, cell growth assay) PMID:37787768
- rqt3: rqt3delta (deletion, cell growth assay) PMID:37787768
- sck2: sck2delta (deletion, cell growth assay) PMID:37787768
- sen1: sen1delta (deletion, cell growth assay) PMID:37787768
- sep1: sep1delta (deletion, cell growth assay) PMID:37787768
- sgf29 (SAGA complex subunit Sgf29): sgf29delta (deletion, cell growth assay) PMID:37787768
- shu1: shu1delta (deletion, cell growth assay) PMID:37787768
- shy1: shy1delta (deletion, cell growth assay) PMID:37787768
- ski2: ski2delta (deletion, cell growth assay) PMID:37787768
- ski3: ski3delta (deletion, cell growth assay) PMID:37787768
- sla1: sla1delta (deletion, cell growth assay) PMID:37787768
- snr1: snr1delta (deletion, cell growth assay) PMID:37787768
- snx3: snx3delta (deletion, cell growth assay) PMID:37787768
- sod2: sod2delta (deletion, cell growth assay) PMID:37787768
- spc19: spc19delta (deletion, cell growth assay) PMID:37787768
- spe1 (ornithine decarboxylase Spe1): spe1delta (deletion, cell growth assay) PMID:37787768
- spn1: spn1delta (deletion, cell growth assay) PMID:37787768
- SPOM_SPAC11D3.17: SPAC11D3.17delta (deletion, cell growth assay) PMID:37787768
- SPOM_SPAC1296.01C: SPAC1296.01cdelta (deletion, cell growth assay) PMID:37787768
- SPOM_SPAC12G12.16C: SPAC12G12.16cdelta (deletion, cell growth assay) PMID:37787768
- SPOM_SPAC22G7.03 (uncharacterized protein): SPAC22G7.03delta (deletion, cell growth assay) PMID:37787768
- SPOM_SPAC323.07C: SPAC323.07cdelta (deletion, cell growth assay) PMID:37787768
- SPOM_SPAC3A11.11C: SPAC3A11.11cdelta (deletion, cell growth assay) PMID:37787768
- SPOM_SPAC3C7.04 (transcription factor): SPAC3C7.04delta (deletion, cell growth assay) PMID:37787768
- SPOM_SPAC4H3.06: rss1delta (deletion, cell growth assay) PMID:37787768
- SPOM_SPAC607.02C: SPAC607.02cdelta (deletion, cell growth assay) PMID:37787768
- SPOM_SPAC9G1.08C: phi1delta (deletion, cell growth assay) PMID:37787768
- SPOM_SPBC1105.01: SPBC1105.01delta (deletion, cell growth assay) PMID:37787768
- SPOM_SPBC12C2.04: SPBC12C2.04delta (deletion, cell growth assay) PMID:37787768
- SPOM_SPBC14C8.11C: SPBC14C8.11cdelta (deletion, cell growth assay) PMID:37787768
- SPOM_SPBC1604.04: SPBC1604.04delta (deletion, cell growth assay) PMID:37787768
- SPOM_SPBC1683.12: SPBC1683.12delta (deletion, cell growth assay) PMID:37787768
- SPOM_SPBC27B12.07: SPBC27B12.07delta (deletion, cell growth assay) PMID:37787768
- SPOM_SPBC776.06C: SPBC776.06cdelta (deletion, cell growth assay) PMID:37787768
- SPOM_SPBPB2B2.14C: SPBPB2B2.14cdelta (deletion, cell growth assay) PMID:37787768
- SPOM_SPCC162.03: SPCC162.03delta (deletion, cell growth assay) PMID:37787768
- SPOM_SPCC18.17C: hsm3delta (deletion, cell growth assay) PMID:37787768
- SPOM_SPCC24B10.18: SPCC24B10.18delta (deletion, cell growth assay) PMID:37787768
- SPOM_SPCC297.06C: SPCC297.06cdelta (deletion, cell growth assay) PMID:37787768
- SPOM_SPCC70.04C: npr1delta (deletion, cell growth assay) PMID:37787768
- SPOM_SPCC757.04: SPCC757.04delta (deletion, cell growth assay) PMID:37787768
- SPOM_SPCC794.15: SPCC794.15delta (deletion, cell growth assay) PMID:37787768
- sre2: sre2delta (deletion, cell growth assay) PMID:37787768
- srm1: srm1delta (deletion, cell growth assay) PMID:37787768
- srs2: srs2delta (deletion, cell growth assay) PMID:37787768
- ssn6: ssn6delta (deletion, cell growth assay) PMID:37787768
- ssp2: ssp2delta (deletion, cell growth assay) PMID:37787768
- sub1: sub1delta (deletion, cell growth assay) PMID:37787768
- sur2: sur2delta (deletion, cell growth assay) PMID:37787768
- swd22: swd22delta (deletion, cell growth assay) PMID:37787768
- tef101: tef101delta (deletion, cell growth assay) PMID:37787768
- tef103: tef103delta (deletion, cell growth assay) PMID:37787768
- tfb6: tfb6delta (deletion, cell growth assay) PMID:37787768
- tho3: tho3delta (deletion, cell growth assay) PMID:37787768
- tma20: tma20delta (deletion, cell growth assay) PMID:37787768
- tma22: tma22delta (deletion, cell growth assay) PMID:37787768
- toe4: toe4delta (deletion, cell growth assay) PMID:37787768
- trm401: trm401delta (deletion, cell growth assay) PMID:37787768
- trm61: trm61delta (deletion, cell growth assay) PMID:37787768
- trm82 (tRNA (guanine-N7-)-methyltransferase subunit Trm82): trm82delta (deletion, cell growth assay) PMID:37787768
- tsr401: tsr401delta (deletion, cell growth assay) PMID:37787768
- tum1: tum1delta (deletion, cell growth assay) PMID:37787768
- ubp16: ubp16delta (deletion, cell growth assay) PMID:37787768
- ubp8: ubp8delta (deletion, cell growth assay) PMID:37787768
- ubx4: ubx4delta (deletion, cell growth assay) PMID:37787768
- utr4: utr4delta (deletion, cell growth assay) PMID:37787768
- wtf13: wtf13delta (deletion, cell growth assay) PMID:37787768
- yip3: yip3delta (deletion, cell growth assay) PMID:37787768

Identifier: FYPO:0009052
Synonyms: increased vegetative cell growth on glutamate nitrogen source
Parent terms: is a increased vegetative cell population growth
